Organism: Homo sapiens
Source: Comparative Toxicogenomics Database

Marker or mechanism genes (9):
- GAS6 (growth arrest specific 6): PMID 16564713
- PROS1 (protein S): PMID 8052960
- F5 (coagulation factor V): PMID 14693181, 20554945
- PROC (protein C, inactivator of coagulation factors Va and VIIIa): PMID 8052960
- F7 (coagulation factor VII): PMID 20172985
- F12 (coagulation factor XII): PMID 16009717
- LPA (lipoprotein(a)): PMID 9164807
- JAK2 (Janus kinase 2): PMID 19636672
- F2 (coagulation factor II, thrombin): PMID 14693181

Therapeutic target genes (3):
- MERTK (MER proto-oncogene, tyrosine kinase): PMID 17047157
- PLAT (plasminogen activator, tissue type): PMID 8451030
- PLAU (plasminogen activator, urokinase): PMID 3718210

Disease: Thromboembolism
Identifier: MESH:D013923
